pancreatic acinar cell adenocarcinoma
Rattus norvegicus, Alliance of Genome Resources disease annotations

A pancreatic adenocarcinoma that has material basis in cells with morphological resemblance to acinar cells and is associated with increased serum lipase.

Identifier: DOID:5742
Synonyms: pancreatic acinar cell carcinoma
Parent terms: is a acinar cell carcinoma; is a pancreatic adenocarcinoma
Evidence codes: IEA electronic annotation; IEP expression pattern

Associated genes (2):
- Src (SRC proto-oncogene, non-receptor tyrosine kinase): marker, IEP PMID:8569183
- Braf (B-Raf proto-oncogene, serine/threonine kinase): implicated via orthology, IEA based on BRAF (Hsa)
